Organism: Gallus gallus
Source: Gene Ontology annotations
Aspect: molecular function
Evidence codes: IEA electronic annotation; ISS sequence or structural similarity

Genes annotated directly (1):
- HPRT1: enables, ISS; IEA

GO term: guanine phosphoribosyltransferase activity
Catalysis of the reaction: GMP + diphosphate = guanine + 5-phospho-alpha-D-ribose 1-diphosphate.
Identifier: GO:0052657
Parent terms: is a purine phosphoribosyltransferase activity
